Dothistroma septosporum: curated Gene Ontology annotations
Source: UniProt-GOA
Evidence codes: EXP inferred from experiment; ISS sequence or structural similarity

3-oxoacyl-[acyl-carrier-protein] reductase (NADPH) activity (molecular function, GO:0004316)
- hexA (Fatty acid synthase alpha subunit hexA): enables, ISS

fatty-acyl-CoA synthase activity (molecular function, GO:0004321)
- hexA: enables, ISS

norsolorinate anthrone synthase activity (molecular function, GO:0102973)
- pksA (Norsolorinic acid synthase): enables, ISS

versicolorin B synthase activity (molecular function, GO:0046572)
- vbsA (Versicolorin B synthase): enables, ISS

plasma membrane (cellular component, GO:0005886)
- dotC (Efflux pump dotC): located in, EXP PMID:22069539

vacuolar membrane (cellular component, GO:0005774)
- dotC: located in, EXP PMID:22069539
